Term: distal arthrogryposis type 2B
Species: Homo sapiens
Database: DISEASES (Jensen lab), knowledge channel; confidence from 1 to 5
Description: A distal arthrogryposis characterized by contractures of the distal joints of the limbs, triangular face, downslanting palpebral fissures, small mouth, and high arched palate.
Identifier: DOID:0111599
Synonyms: arthrogryposis multiplex congenita, type 2B; DA2B; distal arthrogryposis multiplex congenita, type 2B; distal arthrogryposis multiplex congenita type II, with craniofacial abnormalities; Freeman-Sheldon syndrome variant; FSSV
Parent terms: is a Distal Arthrogryposis Type 2

Genes annotated directly: confidence 5, MedlinePlus (4):
- MYH3 (myosin heavy chain 3)
- TNNI2 (troponin I2, fast skeletal type)
- TNNT3 (troponin T3, fast skeletal type)
- TPM2 (tropomyosin 2)
